microRNA set: GID8
Species: Homo sapiens
Database: miEAA, miRTarBase mature

microRNAs (14):
- hsa-miR-132-5p
- hsa-miR-421
- hsa-miR-6081
- hsa-miR-221-3p
- hsa-miR-1306-5p
- hsa-miR-4660
- hsa-miR-6736-3p
- hsa-miR-196a-5p
- hsa-miR-340-5p
- hsa-miR-192-5p
- hsa-miR-3188
- hsa-miR-342-3p
- hsa-miR-646
- hsa-miR-324-5p
